Gene set: PMC9538974-JCB 202111137 TableS3.xlsx-AD16 EX527 Up Genes GO BP-Unnamed 131
Species: Homo sapiens
Database: Enrichr library Rummagene signatures
Study: PMC9538974
Set type: gene sets mined from supplementary tables of open-access papers
Resource: https://rummagene.com/

Labelled up (18):
- AKT3 (AKT serine/threonine kinase 3)
- BIN1 (bridging integrator 1)
- C3 (complement C3)
- CNNM2 (cyclin and CBS domain divalent metal cation transport mediator 2)
- DCX (doublecortin)
- DGKQ (diacylglycerol kinase theta)
- ESRRA (estrogen related receptor alpha)
- FNIP1 (folliculin interacting protein 1)
- GIT1 (GIT ArfGAP 1)
- HCN2 (hyperpolarization activated cyclic nucleotide gated potassium and sodium channel 2)
- PAFAH1B2 (platelet activating factor acetylhydrolase 1b catalytic subunit 2)
- PNPLA6 (patatin like domain 6, lysophospholipase)
- RAB29 (RAB29, member RAS oncogene family)
- SPG11 (SPG11 vesicle trafficking associated, spatacsin)
- TACC1 (transforming acidic coiled-coil containing protein 1)
- TPM4 (tropomyosin 4)
- TRAF7 (TNF receptor associated factor 7)
- ZBTB16 (zinc finger and BTB domain containing 16)
